CARF (calcium responsive transcription factor)
Homo sapiens, ChEA3 tissue library, urinary

Content: genes co-expressed with the factor in samples of this tissue

Co-expressed genes (300):
SWT1, ANKAR, APLF, OMA1, ELF2, SPATA6, CEP70, RHBDD1, KANSL1L, KLHL24, CHMP1B2P, DNAI4, WDR49, MIGA1, FGGY, MAN1A2, SDCCAG8, ZNF208, PLEKHM3, CCDC7, HIPK3, MFSD8, FAM13B, CATSPERT, FBXW7,
AMY2B, CATSPERE, CCDC91, ARHGAP12, KLHDC1, KLHL8, QTMAN, ANKS1B, ACVR2A, ARHGAP10, ICA1L, ZNF124, ZCCHC4, SCLT1, ASH1L, SPAG16, PRDM5, RP11-64D22.1, DENND1B, FAM185BP, ZNF527, AL356053.1, PGM5, EPS15, METTL25,
TBCK, GYPE, DPY19L1P2, SLAMF7, CCDC60, CTD-2336O2.2, WFDC11, LPAR3, POLI, PARD3B, EXOC6B, NFYAP1, ZBTB37, TDRD3, STAM2, CRBN, PHKB, NEK11, UBFD1P1, ZBTB20, FAM114A2, TRNT1, SMIM14, MBD5, DNAJB14,
UBXN7, TSGA10, GCC2, RBM43, SENP7, EFCAB13, RP11-203I2.2, ZNF148, SPATA7, NPHP3, CCDC30, ZMYM6, ZDHHC15, ADGRB3, TMCC1, LPP, FLACC1, RP11-408E5.6, CCDC66, NEK1, SPATA1, CLASP2, COL24A1, USP17L15, SEPSECS,
ABHD18, CLHC1, NPHP1, CFLAR, FABP2, DPY19L1P1, OR4K4P, TACR1, PTPN4, CC2D2A, EVI5, RCOR3, FCHO2, TTC14, KCNN2, OR4X1, GVQW1, CAMKMT, CENPC, CYP20A1, AC008565.1, METTL24, ZBTB44, OR4K6P, RP4-728D4.3,
ZCWPW2, EIF4E3, CHRM3, NME9, DNAH7, GOLGB1, ZNF141, SULT1C5P, ZFPM2, EFCAB6, RUFY2, WDR5B, ATXN7, C2orf42, DNAH6, GDAP2, TVP23A, PHF7, AFF1, RP11-362F19.2, SLC25A1P2, MTHFD2L, TOGARAM1, RAB23, AC069063.2,
RNPC3, USP53, PDZD9, AL591704.9, FAM228B, BNC2, BAZ2B, BCO2, METTL8, INTU, PRSS48, SPIDR, FPGT-TNNI3K, RP1L1, AL023875.1, DCUN1D4, RPL7L1P10, NBEAL1, SUMF1, ARHGAP15, RP11-455G16.1, HFM1, STK3, IMPG2, RPS6KC1,
KCNMB3, AC023271.1, IQCF3, MOB1B, BTBD8, RP11-330C7.3, SPTLC3, TAF9BP1, SFMBT2, TPRXL, B3GALNT1P1, ARHGEF9, FHIT, KCND3, SETD2, POU5F2, PLEKHA5, FBXL4, TBCEL, AC004076.7, PATE4, CEP68, HYCC2, MAP4K3, ESYT3,
NCOA1, SUCLG2P4, PRELID2, AC104304.4, CCDC126, AP000705.8, FER, TBC1D19, LINS1, AC019070.1, KCTD18, MAB21L3, GTF2A1L, HNRNPA1P3, RP11-83A24.1, TSPYL6, LCN15, HSPBAP1, AC006994.1, TRAF5, ZNF280D, AKAP19, HAUS4P1, RNASEL, ZNF441,
SFT2D2, PIK3C3, LSAMP, RP1-224A6.8, RP11-744O11.2, GGNBP1, MROH4P, ZNF660, C3orf49, ALPK1, WHAMMP2, FREM3, FBXO15, MAP3K2, RFTN2, SCART1, AC079807.3, ZNF471, RIC3, NDUFAF4P4, RP11-211A18.2, AOX3P, POC1B, GAB1, RP11-216N14.7,
RP11-225N10.3, RP11-553D4.2, RP11-271C24.3, RP11-315D13.1, RP11-484L7.2, LRCH3, ZNF292, RPS3AP12, SLC9B1, RPL12P20, SNX29P2, KLHL27, SLC8A1, TTLL5, AMN1, CLASP1, ICE2, RP11-214J9.1, TMTC2, SYCP1, USP33, MAB21L2, STON1, CCDC39, STXBP3,
BLTP1, VPS26BP1, GJD4, NXPE1, OR7A5, NAALADL2, LARP1B, HMGN1P34, DISC1, BBS9, ZNF609, AC104058.1, ZNF236, AP002962.1, CLLU1, CHD9, AL356289.1, RP5-901A4.5, RCC2P5, AC026348.1, SLFN12L, SPATA17, RYR3, RPL21P32, RP11-407P18.1
